Organism: Mus musculus
Source: Gene Ontology annotations
Aspect: biological process
Evidence codes: IBA biological aspect of ancestor; IMP mutant phenotype

Genes annotated directly (7):
- Ascl5 (achaete-scute family bHLH transcription factor 5): involved in, IMP PMID:30504223; IMP PMID:34812512
- Dspp (dentin sialophosphoprotein): acts upstream of or within, IMP PMID:25027178
- Enam (enamelin): acts upstream of or within, IMP PMID:24603688 | involved in, IBA
- Ntf5 (neurotrophin 5): involved in, IMP PMID:27015268
- Pkp1 (plakophilin 1): involved in, IMP PMID:27015268
- Tjp1 (tight junction protein 1): involved in, IMP PMID:27015268
- Wdr72 (WD repeat domain 72): acts upstream of or within, IMP PMID:35181734

GO term: ameloblast differentiation
The process in which a relatively unspecialized cell acquires specialized features of an ameloblast, a cylindrical epithelial cell in the innermost layer of the enamel organ.
Identifier: GO:0036305
Parent terms: is a columnar/cuboidal epithelial cell differentiation
